Gene list: bone development (GO:0060348)
Species: Danio rerio
Database: FishEnrichr library GO Biological Process 2018
Set type: genes annotated to a Gene Ontology biological process

Genes (19):
- akt2 (AKT serine/threonine kinase 2)
- atp2b1a (ATPase plasma membrane Ca2+ transporting 1a)
- atp6v1h (ATPase H+ transporting V1 subunit H)
- ctsk (cathepsin K)
- cyp26b1 (cytochrome P450 family 26 subfamily B member 1)
- eda (ectodysplasin A)
- edar (ectodysplasin A receptor)
- edn1 (endothelin 1)
- gja1b (gap junction protein alpha 1b)
- gnptab (N-acetylglucosamine-1-phosphate transferase subunits alpha and beta)
- kif5ba (kinesin family member 5B, a)
- kif5bb (kinesin family member 5B, b)
- mef2ca (myocyte enhancer factor 2ca)
- ppib (peptidylprolyl isomerase B (cyclophilin B))
- raraa (retinoic acid receptor, alpha a)
- rarab (retinoic acid receptor, alpha b)
- rarga (retinoic acid receptor gamma a)
- rargb (retinoic acid receptor, gamma b)
- spp1 (secreted phosphoprotein 1)
